Elevated expression in Breast myoepithelial cells (cell type)
Homo sapiens, Human Protein Atlas

Genes (256):
- AARD: (cell type enhanced, 25.0 nCPM)
- ACOT1: (cell type enhanced, 21.5 nCPM)
- ACTA2: (cell type enhanced, 4004.9 nCPM)
- ACTBL2: (cell type enhanced, 2.6 nCPM)
- ACTG2: (group enriched, 2393.0 nCPM)
- ACTN1 (actinin alpha 1): (cell type enhanced, 568.3 nCPM)
- ADAMTS5: (cell type enhanced, 164.5 nCPM)
- AMIGO2: (cell type enhanced, 108.5 nCPM)
- ANKRD65: (cell type enhanced, 83.5 nCPM)
- ANO1: (cell type enhanced, 243.7 nCPM)
- ANXA3: (cell type enhanced, 341.9 nCPM)
- APLN: (cell type enhanced, 12.1 nCPM)
- ARC: (cell type enhanced, 88.7 nCPM)
- ARHGEF25: (cell type enhanced, 1.7 nCPM)
- BAMBI: (cell type enhanced, 106.8 nCPM)
- BCAM: (cell type enhanced, 471.9 nCPM)
- BEND5: (cell type enhanced, 31.0 nCPM)
- BIN3: (cell type enhanced, 198.1 nCPM)
- BRINP1: (cell type enhanced, 144.7 nCPM)
- C8orf58: (cell type enhanced, 16.4 nCPM)
- C9orf57: (cell type enhanced, 6.9 nCPM)
- CALD1: (cell type enhanced, 2360.2 nCPM)
- CAPN11: (cell type enhanced, 31.0 nCPM)
- CAV1: (cell type enhanced, 641.5 nCPM)
- CAVIN1: (cell type enhanced, 378.9 nCPM)
- CCDC102A: (cell type enhanced, 25.8 nCPM)
- CCDC163 (CCDC163 homolog): (cell type enhanced, 8.6 nCPM)
- CCDC184: (cell type enhanced, 12.1 nCPM)
- CCDC8: (cell type enhanced, 48.2 nCPM)
- CCNE2: (cell type enhanced, 37.0 nCPM)
- CD151: (cell type enhanced, 466.7 nCPM)
- CDKN2C: (cell type enhanced, 72.3 nCPM)
- CIDEB: (cell type enhanced, 1.7 nCPM)
- CNGA4: (cell type enhanced, 21.5 nCPM)
- CNN1: (cell type enhanced, 837.0 nCPM)
- COL13A1: (cell type enhanced, 12.1 nCPM)
- COL17A1: (cell type enhanced, 265.2 nCPM)
- COL8A2: (cell type enhanced, 37.9 nCPM)
- COPZ2: (cell type enhanced, 60.3 nCPM)
- COX7A1: (cell type enhanced, 173.1 nCPM)
- CRISPLD1: (cell type enhanced, 116.2 nCPM)
- CRYAB: (cell type enhanced, 1202.9 nCPM)
- CRYBA1: (cell type enhanced, 3.4 nCPM)
- CSKMT: (cell type enhanced, 79.2 nCPM)
- CSRP1: (cell type enhanced, 2138.1 nCPM)
- CXCL10: (cell type enhanced, 23.2 nCPM)
- CXCL14: (cell type enhanced, 3978.2 nCPM)
- CYP26A1: (cell type enhanced, 10.3 nCPM)
- CYP4Z1: (cell type enhanced, 37.0 nCPM)
- DLK2: (cell type enhanced, 80.1 nCPM)
- DLL4: (cell type enhanced, 17.2 nCPM)
- ECRG4: (cell type enhanced, 885.2 nCPM)
- EFEMP1: (cell type enhanced, 367.7 nCPM)
- EFEMP2: (cell type enhanced, 65.4 nCPM)
- EFNA2: (cell type enhanced, 49.1 nCPM)
- ELOVL3: (cell type enhanced, 4.3 nCPM)
- EN1: (cell type enhanced, 4.3 nCPM)
- ENSG00000251184: (cell type enhanced, 5.2 nCPM)
- ENSG00000267740: (cell type enhanced, 5.2 nCPM)
- ENSG00000271810: (cell type enhanced, 1.7 nCPM)
- ENTPD2 (ectonucleoside triphosphate diphosphohydrolase 2): (cell type enhanced, 32.7 nCPM)
- EPHA1: (cell type enhanced, 2.6 nCPM)
- FAM161B: (cell type enhanced, 35.3 nCPM)
- FAM241B: (cell type enhanced, 31.0 nCPM)
- FBXL18: (cell type enhanced, 89.6 nCPM)
- FBXL22: (cell type enhanced, 21.5 nCPM)
- FBXO2: (cell type enhanced, 266.9 nCPM)
- FBXO32: (cell type enhanced, 947.2 nCPM)
- FGF18: (cell type enhanced, 41.3 nCPM)
- FGF8: (cell type enhanced, 1.7 nCPM)
- FHL3: (cell type enhanced, 56.8 nCPM)
- FJX1: (cell type enhanced, 31.9 nCPM)
- FLNA: (cell type enhanced, 610.5 nCPM)
- FMOD: (cell type enhanced, 49.9 nCPM)
- FOXI3: (cell type enhanced, 2.6 nCPM)
- FSBP: (cell type enhanced, 1.7 nCPM)
- FST (follistatin): (cell type enhanced, 101.6 nCPM)
- FXYD6: (cell type enhanced, 2.6 nCPM)
- FZD7: (cell type enhanced, 41.3 nCPM)
- FZD8: (cell type enhanced, 21.5 nCPM)
- GADD45B: (cell type enhanced, 1949.5 nCPM)
- GAS1: (cell type enhanced, 111.9 nCPM)
- GAS6: (cell type enhanced, 333.2 nCPM)
- GASK1B: (cell type enhanced, 101.6 nCPM)
- GLT8D2: (cell type enhanced, 77.5 nCPM)
- GLYATL2: (cell type enhanced, 42.2 nCPM)
- GRP: (cell type enhanced, 8.6 nCPM)
- GSC: (cell type enhanced, 2.6 nCPM)
- H2AX: (cell type enhanced, 153.3 nCPM)
- H3-7: (cell type enhanced, 1.7 nCPM)
- HCAR1: (cell type enhanced, 6.0 nCPM)
- HES7: (cell type enhanced, 3.4 nCPM)
- HEXIM1: (cell type enhanced, 270.4 nCPM)
- HIPK4: (cell type enhanced, 40.5 nCPM)
- HOXA2: (cell type enhanced, 4.3 nCPM)
- HOXA5: (cell type enhanced, 4.3 nCPM)
- HOXC10: (cell type enhanced, 1.7 nCPM)
- HOXC13: (cell type enhanced, 9.5 nCPM)
- HOXC8 (homeobox C8): (cell type enhanced, 1.7 nCPM)
- HOXC9: (cell type enhanced, 3.4 nCPM)
- HRAS: (cell type enhanced, 81.8 nCPM)
- ICAM5: (cell type enhanced, 12.9 nCPM)
- ID4: (cell type enhanced, 459.0 nCPM)
- IER5L: (cell type enhanced, 157.6 nCPM)
- IGFBP2: (cell type enhanced, 1705.8 nCPM)
- IL17B (interleukin 17B): (cell type enhanced, 33.6 nCPM)
- IL17RD: (cell type enhanced, 59.4 nCPM)
- IL1RAPL2 (interleukin 1 receptor accessory protein like 2): (cell type enhanced, 198.9 nCPM)
- IL34: (cell type enhanced, 79.2 nCPM)
- INHBB: (cell type enhanced, 30.1 nCPM)
- INSM2: (cell type enhanced, 2.6 nCPM)
- IRX1: (cell type enhanced, 111.1 nCPM)
- IRX2: (cell type enhanced, 216.1 nCPM)
- IRX4: (cell type enhanced, 45.6 nCPM)
- IRX5: (cell type enhanced, 92.1 nCPM)
- ISM1: (cell type enhanced, 160.2 nCPM)
- ITM2A: (cell type enhanced, 196.3 nCPM)
- JAG2 (jagged canonical Notch ligand 2): (cell type enhanced, 73.2 nCPM)
- JPH2: (cell type enhanced, 49.1 nCPM)
- KANK4: (cell type enhanced, 44.8 nCPM)
- KCNMB1: (cell type enhanced, 166.2 nCPM)
- KLC3: (cell type enhanced, 45.6 nCPM)
- KLHL13: (cell type enhanced, 212.7 nCPM)
- KLK5 (kallikrein related peptidase 5): (cell type enhanced, 103.3 nCPM)
- KRT17: (cell type enhanced, 4203.0 nCPM)
- KRT81: (cell type enhanced, 223.0 nCPM)
- KRT9: (cell type enhanced, 7.7 nCPM)
- LAG3: (cell type enhanced, 15.5 nCPM)
- LAMB3: (cell type enhanced, 242.0 nCPM)
- LBH: (cell type enhanced, 370.3 nCPM)
- LFNG (LFNG O-fucosylpeptide 3-beta-N-acetylglucosaminyltransferase): (cell type enhanced, 34.4 nCPM)
- LIMS2: (cell type enhanced, 54.2 nCPM)
- LINGO3: (cell type enhanced, 43.9 nCPM)
- LMOD1: (cell type enhanced, 205.8 nCPM)
- LMX1B: (cell type enhanced, 29.3 nCPM)
- LOXL2: (cell type enhanced, 71.5 nCPM)
- LRP3: (cell type enhanced, 25.0 nCPM)
- LTBP2: (cell type enhanced, 181.7 nCPM)
- LY6K: (cell type enhanced, 84.4 nCPM)
- LZTS1 (leucine zipper tumor suppressor 1): (cell type enhanced, 29.3 nCPM)
- MAFB: (cell type enhanced, 285.0 nCPM)
- MARVELD1: (cell type enhanced, 61.1 nCPM)
- MATN1: (cell type enhanced, 11.2 nCPM)
- MATN2: (cell type enhanced, 140.4 nCPM)
- MATN3: (cell type enhanced, 5.2 nCPM)
- MCAM: (cell type enhanced, 86.1 nCPM)
- MEX3A: (cell type enhanced, 13.8 nCPM)
- MGP: (cell type enhanced, 2793.4 nCPM)
- MIA: (group enriched, 162.7 nCPM)
- MME: (cell type enhanced, 274.7 nCPM)
- MRGPRX3: (cell type enhanced, 2.6 nCPM)
- MROH8: (cell type enhanced, 71.5 nCPM)
- MSRB3: (cell type enhanced, 273.8 nCPM)
- MXRA8: (cell type enhanced, 116.2 nCPM)
- MYL7: (group enriched, 82.7 nCPM)
- MYL9 (myosin light chain 9): (cell type enhanced, 2811.5 nCPM)
- MYLK: (cell type enhanced, 2281.9 nCPM)
- NEFM: (cell type enhanced, 42.2 nCPM)
- NES: (cell type enhanced, 83.5 nCPM)
- NEUROG2: (cell type enhanced, 6.0 nCPM)
- NGFR: (cell type enhanced, 54.2 nCPM)
- NHLH2 (nescient helix-loop-helix 2): (cell type enhanced, 11.2 nCPM)
- NPPC: (cell type enhanced, 13.8 nCPM)
- NTF3: (cell type enhanced, 29.3 nCPM)
- NUDT10: (cell type enhanced, 6.9 nCPM)
- NUDT11: (cell type enhanced, 14.6 nCPM)
- NYAP1: (cell type enhanced, 18.9 nCPM)
- OBP2B: (cell type enhanced, 2.6 nCPM)
- OLFML2A: (cell type enhanced, 28.4 nCPM)
- OR5AU1: (cell type enhanced, 1.7 nCPM)
- OSR1: (cell type enhanced, 15.5 nCPM)
- OXTR: (cell type enriched, 577.8 nCPM)
- PAMR1: (cell type enhanced, 209.2 nCPM)
- PCDHB3: (cell type enhanced, 4.3 nCPM)
- PDE4C: (cell type enhanced, 15.5 nCPM)
- PDGFA: (cell type enhanced, 381.5 nCPM)
- PDLIM4: (cell type enhanced, 428.8 nCPM)
- PDLIM7 (PDZ and LIM domain 7): (cell type enhanced, 252.3 nCPM)
- PDPN: (cell type enhanced, 85.2 nCPM)
- PITX3 (paired like homeodomain 3): (cell type enhanced, 5.2 nCPM)
- PLEKHG2: (cell type enhanced, 137.8 nCPM)
- PLK2 (polo like kinase 2): (cell type enhanced, 247.1 nCPM)
- POSTN: (cell type enhanced, 424.5 nCPM)
- POU3F1: (cell type enhanced, 105.1 nCPM)
- PPM1N: (cell type enhanced, 72.3 nCPM)
- PPP1R14A: (cell type enhanced, 558.0 nCPM)
- PRKCG: (cell type enhanced, 71.5 nCPM)
- PRRX2 (paired related homeobox 2): (cell type enhanced, 21.5 nCPM)
- PRX: (cell type enhanced, 50.8 nCPM)
- PYDC1: (cell type enhanced, 2.6 nCPM)
- RAB26: (cell type enhanced, 123.1 nCPM)
- RAB34: (cell type enhanced, 128.3 nCPM)
- RBBP8: (cell type enhanced, 287.6 nCPM)
- RNASE10: (cell type enhanced, 1.7 nCPM)
- RRAS: (cell type enhanced, 123.1 nCPM)
- S100B: (cell type enhanced, 169.6 nCPM)
- SCN4B: (cell type enhanced, 9.5 nCPM)
- SCPEP1: (cell type enhanced, 320.3 nCPM)
- SELENOM: (cell type enhanced, 760.3 nCPM)
- SFRP1: (cell type enhanced, 654.4 nCPM)
- SHISA4: (cell type enhanced, 35.3 nCPM)
- SLC10A1: (cell type enhanced, 67.2 nCPM)
- SLC2A4RG: (cell type enhanced, 104.2 nCPM)
- SLC7A3 (solute carrier family 7 member 3): (cell type enhanced, 2.6 nCPM)
- SMIM10L2A: (cell type enhanced, 8.6 nCPM)
- SMIM41: (cell type enhanced, 10.3 nCPM)
- SNAI1 (snail family transcriptional repressor 1): (cell type enhanced, 32.7 nCPM)
- SNAI2 (snail family transcriptional repressor 2): (cell type enhanced, 49.9 nCPM)
- SNCG: (cell type enhanced, 334.1 nCPM)
- SOX10: (group enriched, 56.8 nCPM)
- SOX11: (cell type enhanced, 10.3 nCPM)
- SPEG: (cell type enhanced, 34.4 nCPM)
- SPHK1: (cell type enhanced, 51.7 nCPM)
- SRM: (cell type enhanced, 285.0 nCPM)
- SSPN: (cell type enhanced, 196.3 nCPM)
- ST8SIA2: (cell type enhanced, 4.3 nCPM)
- SYCE1L (synaptonemal complex central element protein 1 like): (cell type enhanced, 60.3 nCPM)
- SYNE4: (cell type enhanced, 35.3 nCPM)
- SYNM: (cell type enhanced, 485.7 nCPM)
- SYT12: (cell type enhanced, 18.1 nCPM)
- SYT8: (cell type enhanced, 201.5 nCPM)
- TAGLN: (cell type enhanced, 8847.7 nCPM)
- TAS1R2 (taste 1 receptor member 2): (group enriched, 3.4 nCPM)
- TCEAL5: (cell type enhanced, 18.9 nCPM)
- TCEAL7: (cell type enhanced, 55.1 nCPM)
- TEX14: (cell type enhanced, 502.0 nCPM)
- TFAP2C: (cell type enhanced, 149.0 nCPM)
- TGFB1I1: (cell type enhanced, 279.9 nCPM)
- THSD8: (cell type enriched, 93.9 nCPM)
- THY1: (cell type enhanced, 210.1 nCPM)
- TMEM139: (cell type enhanced, 30.1 nCPM)
- TMEM158: (cell type enhanced, 43.9 nCPM)
- TMEM178A: (cell type enhanced, 94.7 nCPM)
- TMEM223: (cell type enhanced, 106.8 nCPM)
- TMEM237 (transmembrane protein 237): (cell type enhanced, 102.5 nCPM)
- TMPRSS9: (cell type enhanced, 54.2 nCPM)
- TNC: (cell type enhanced, 187.7 nCPM)
- TNFSF18: (cell type enhanced, 4.3 nCPM)
- TP53AIP1: (cell type enhanced, 76.6 nCPM)
- TPM1: (cell type enhanced, 3061.2 nCPM)
- TPM2: (cell type enhanced, 4190.9 nCPM)
- TRIL: (cell type enhanced, 22.4 nCPM)
- TRNP1: (cell type enhanced, 78.4 nCPM)
- TUBA1A: (cell type enhanced, 657.9 nCPM)
- TUBB2A: (cell type enhanced, 296.2 nCPM)
- TUBB2B: (cell type enhanced, 193.7 nCPM)
- ULBP1: (cell type enhanced, 1.7 nCPM)
- URGCP-MRPS24: (cell type enhanced, 1.7 nCPM)
- USP26: (cell type enhanced, 1.7 nCPM)
- VWA1: (cell type enhanced, 145.5 nCPM)
- WDR86: (cell type enhanced, 32.7 nCPM)
- WNT6: (cell type enhanced, 22.4 nCPM)
- ZNF556: (cell type enhanced, 9.5 nCPM)
- ZNF619: (cell type enhanced, 1.7 nCPM)
- ZNF626: (cell type enhanced, 6.0 nCPM)
- ZYX: (cell type enhanced, 14.6 nCPM)
